Compounds and their targets, DrugCentral
Organism: Human herpesvirus 2 (strain 333)

acyclovir: Thymidine kinase (TK; inhibitor; mechanism of action; kinase)
